bilateral cryptorchism
Mus musculus, Mouse Genome Informatics, Mammalian Phenotype annotations of single-gene genotypes

failure of both testes to descend into the scrotum

Identifier: MP:0031287
Synonyms: bilateral cryptorchidism
Parent terms: is a cryptorchism

Genes whose perturbation gives this phenotype (9):
- Nhlh2 (nescient helix loop helix 2): Nhlh2<tm1Irk>/Nhlh2<tm1Irk> PMID:9090387
- Insl3 (insulin-like 3): Insl3<tm1Par>/Insl3<tm1Par> PMID:10391220; Insl3<tm1Par>/Insl3<+> PMID:10391220; Insl3<tm1Imad>/Insl3<tm1Imad> PMID:10319319
- Hoxa (homeobox A cluster): Hoxa<tm1.1Ssp>/Hoxa<tm1.1Ssp> PMID:23760953
- Dnajc5 (DnaJ heat shock protein family (Hsp40) member C5): Dnajc5<tm1Sud>/Dnajc5<tm1Sud> PMID:15091340
- Hoxa10 (homeobox A10): Hoxa10<tm1Rilm>/Hoxa10<tm1Rilm> PMID:7700356; Hoxa10<tm1Ipc>/Hoxa10<tm1Ipc> PMID:7667266
- us (urogenital syndrome): us/us PMID:7906966
- Arid5b (AT-rich interaction domain 5B): Arid5b<tm1Pjh>/Arid5b<tm1Pjh> PMID:11483573
- Rxfp2 (relaxin/insulin-like family peptide receptor 2): Rxfp2<tm1Aia>/Rxfp2<tm1Aia> PMID:12217959
- Mettl13 (methyltransferase 13, eEF1A lysine and N-terminal methyltransferase): Mettl13<tm1Kmgen>/Mettl13<+> PMID:30178547
